LINC02363
Homo sapiens, Enrichr library lncHUB lncRNA Co-Expression

Set type: genes whose expression correlates most with the named gene across public RNA-seq samples
Resource: https://amp.pharm.mssm.edu/lnchub/

Genes (100):
ACAT2, AGRP, AKR1B1, ALAS1, ALKAL2, AMHR2, AS3MT, ASB4, ASH2L, BBLN, BORCS7-ASMT, C2CD2, CAMK1, CCDC69, CCN3, CELA1, CIB4, CIMIP2B, CLRN1, CYB5B, CYP11A1, CYP11B1, CYP11B2, CYP17A1, CYP21A2,
DHCR24, DHCR7, DMAP1, EBP, ERG28, FATE1, FDPS, FDX1, FDXR, GNPTG, GRAMD1B, GRPEL1, GSTA3, GSTA4, HDHD3, HMGCR, HMGCS1, HSD3B2, HSPD1, HSPE1, HSPE1-MOB4, IDI1, IFITM10, INHA, KCNJ5,
KCNK3, KLHDC8B, LONP1, LRRD1, LSS, MAMSTR, MAP3K15, MC2R, MGARP, MINAR1, MMAB, MOB4, MSMO1, MVD, MVK, NDUFC1, NR0B1, NR5A1, NSDHL, PDE2A, PEBP1, PEG3, PLBD2, PLD5, POR,
PRKACA, PTS, QPCT, RAET1G, REXO1, RMDN2, RUNDC3B, SCARB1, SERPINA5, SH3BP5, SHISA8, SHOC1, SIGLEC11, SLC8B1, SMIM10L2A, SOAT1, STAR, SULT2A1, TAFA4, TBXA2R, TM7SF2, TMEM120A, TMEM52, TRAPPC2L, ZNF275
